Transcription factor: ZNF319 (zinc finger protein 319)
Species: Homo sapiens
Database: ChEA3, GTEx co-expression library
Content: the 300 genes whose expression follows the factor's most closely across GTEx samples

Co-expressed genes (300):
AP5B1, NLRP12, PEAK3, TREML2, RASGRP4, C16orf54, TNFRSF10C, FRAT1, FUT7, B9D2, S1PR4, VIM-AS1, NLRC4, SLC22A4, IGSF6, NFAM1, FPR1, SIRPB2, HCK, TIPE2, ARL11, TLR8, SIGLEC9, TLR1, SELPLG,
PPP1R3D, P2RY13, PTAFR, FLOT2, LILRA2, SLC12A9, MSRB1, RGS19, NFE2, DOK3, GLT1D1, HRH2, HCG27, NCF4-AS1, USB1, XKR8, FCGR1BP, GPR141, DHRS13, ZNF467, CEACAM4, VSIR, FPR2, ST20, FCGR2A,
AQP9, PIK3CD-AS1, ARHGDIB, ABTB1, LILRB3, FRAT2, ALPL, QTGAL, CSF3R, NCF4, ST3GAL2, NCF2, ADGRE2, NAIP, ICAM3, CXCR2, SPI1, CXCR1, IFITM2, IL17RA, C19orf38, MYO1F, PIK3CG, SIGLEC5, APOBEC3A,
PIRAT1, CARD8-AS1, CLEC4E, FADD, FGR, C3orf62, KCNH7, DYSF, GAPT, LINC02285, UBXN2B, SELL, XPO6, ZDHHC18, CKLF, LILRA6, RARA-AS1, LRRC25, ZNF230, SHKBP1, SIRPB1, PLXNC1, CSF2RA, PPM1M, TLR5,
CYTH4, PELATON, IL18RAP, TLR9, CLEC4A, ZNF746, CPPED1, FFAR2, NHSL2, C5AR2, AOAH-IT1, LILRA1, PGS1, CIDEB, TBXAS1, LINC01270, BIN2, LINC01271, CFP, EVI2B, ALOX5AP, ALOX5, OSCAR, INKA2, LINC00528,
FCER1G, GPSM3, LILRA5, REM2, BASP1-AS1, CD300LF, NFE4, GCA, RGS18, CSF2RB, MNDA, SLC9A8, RGL4, FAM157A, C3orf86P, VAV1, TSEN34, MCEMP1, NCF1B, SUPT4H1, TYROBP, FGD3, JAML, SIGLEC14, GRK6,
KCNE1, TLR6, SLA, SLC31A2, MEFV, GMIP, S100Z, SNX20, SIGLEC7, KIAA0825, AGTRAP, ADAM8, LINC00937, ARSG, ITGAM, RHOG, NCF1C, MMP25, CLEC4D, CST7, WAS, HK3, PSTPIP1, SOWAHD, CYB5R4,
ADGRG3, MAPK14, BST1, GMFG, RIPOR2, SMAP2, ZMAT5, VASP, MYD88, TREML3P, RIN3, MILR1, NAIF1, H3-3A, DPEP2, HCLS1, TPK1, SENCR, PROK2, LINC02288, TAS2R40, CR1, APBB1IP, ARRB2, FCGR1A,
IMPDH1, LCP1, CD53, TRIM21, MXD3, CEP19, CCR2, IL10RB, LINC01410, SECTM1, ZNF438, ITGB2, RPS6KA1, MPPE1, LINC01907, TUBB1, C5orf67, KCNE3, LINC00243, PYGL, CCNJL, CYBC1, LAT2, UBR5-DT, TNFSF8,
PLBD1, MSL3, SPATA1, NME8, JAK3, TNFSF13B, C1orf162, GLIPR2, RNF149, C14orf93, SWSAP1, APOBR, ADGRE1, YIPF1, LINC00593, ARHGAP25, ADGRE3, FBXL5, GPR132, TMEM71, AQP10, HBB, NMI, LY6G6F, ZSWIM3,
MKNK1-AS1, MOB3A, TIRAP, RAB43, CORO1A, PIK3CD, SCNM1, CYP1B1-AS1, CEACAM21, ZNF341, CEACAM3, NCF1, DNTTIP1, LUCAT1, PTCRA, LAPTM5, ARHGAP9, CD33, LST1, LINC02289, GPR65, FAM151B, TBCC, DOK1, GP9,
CD300C, ZBTB34, MAK, COTL1, LINC02361, LINC01506, ALKBH4, CCR1, VNN2, LYN, KCNJ2, PILRA, IGFLR1, KBTBD7, CLEC12A, RNASEL, BORCS8, PRAM1, SH3BP5L, CAP1, SLC12A5-AS1, STAT5B, HLA-C, SNX11, LILRB2
